Organism: Homo sapiens
Source: DSigDB
Evidence: text mining of abstracts

Genes named with it (2):
- EDN1 (endothelin 1): PMID 20074751, 21357275, 22808263, 22819097, 22099418, 23243212
- EDNRA (endothelin receptor type A): PMID 22890981, 24101108, 20378601, 21979801, 20078609, 20404221

Compound: Sitaxentan
